Compound: WOGONIN
Species: Homo sapiens
Database: Probes & Drugs

Targets (29):
- CCNA2 (cyclin A2): biochemical pActivity 5.84
- CCNC (cyclin C): biochemical pActivity 5.23
- CCNH (cyclin H): cellular pActivity 4.91
- CCNT1 (cyclin T1): biochemical pActivity 6.7; cellular pActivity 6.72
- CDK2 (cyclin dependent kinase 2): biochemical pActivity 5.84
- CDK7 (cyclin dependent kinase 7): cellular pActivity 4.91
- CDK8 (cyclin dependent kinase 8): biochemical pActivity 5.23
- CDK9 (cyclin dependent kinase 9): biochemical pActivity 6.72
- GABRA1 (gamma-aminobutyric acid type A receptor subunit alpha1): biochemical pActivity 5.69
- GABRA2 (gamma-aminobutyric acid type A receptor subunit alpha2): biochemical pActivity 5.69
- GABRA3 (gamma-aminobutyric acid type A receptor subunit alpha3): biochemical pActivity 5.69
- GABRA4 (gamma-aminobutyric acid type A receptor subunit alpha4): biochemical pActivity 5.69
- GABRA5 (gamma-aminobutyric acid type A receptor subunit alpha5): biochemical pActivity 5.69
- GABRA6 (gamma-aminobutyric acid type A receptor subunit alpha6): biochemical pActivity 5.69
- GABRB1 (gamma-aminobutyric acid type A receptor subunit beta1): biochemical pActivity 5.69
- GABRB2 (gamma-aminobutyric acid type A receptor subunit beta2): biochemical pActivity 5.69
- GABRB3 (gamma-aminobutyric acid type A receptor subunit beta3): biochemical pActivity 5.69
- GABRD (gamma-aminobutyric acid type A receptor subunit delta): biochemical pActivity 5.69
- GABRE (gamma-aminobutyric acid type A receptor subunit epsilon): biochemical pActivity 5.69
- GABRG1 (gamma-aminobutyric acid type A receptor subunit gamma1): biochemical pActivity 5.69
- GABRG2 (gamma-aminobutyric acid type A receptor subunit gamma2): biochemical pActivity 5.69
- GABRG3 (gamma-aminobutyric acid type A receptor subunit gamma3): biochemical pActivity 5.69
- GABRP (gamma-aminobutyric acid type A receptor subunit pi): biochemical pActivity 5.69
- GABRQ (gamma-aminobutyric acid type A receptor subunit theta): biochemical pActivity 5.69
- KDM1A (lysine demethylase 1A): biochemical pActivity 5.05
- MNAT1 (MNAT1 component of CDK activating kinase): cellular pActivity 4.91
- NOS2 (nitric oxide synthase 2): cellular pActivity 5.11
- PKM (pyruvate kinase M1/2): biochemical pActivity 5.58
- PTGS2 (prostaglandin-endoperoxide synthase 2): biochemical pActivity 4.34; cellular pActivity 5.97
